Subarachnoid Hemorrhage
Homo sapiens, Rat Genome Database disease ontology annotations

Bleeding into the intracranial or spinal SUBARACHNOID SPACE, most resulting from INTRACRANIAL ANEURYSM rupture. It can occur after traumatic injuries (SUBARACHNOID HEMORRHAGE, TRAUMATIC). Clinical features include HEADACHE; NAUSEA; VOMITING, nuchal rigidity, variable neurological deficits and reduced mental status.

Identifier: DOID:9000438
Synonyms: Aneurysmal Subarachnoid Hemorrhage; Aneurysmal Subarachnoid Hemorrhages; Intracranial Subarachnoid Hemorrhage; Intracranial Subarachnoid Hemorrhages; Perinatal Subarachnoid Hemorrhage; Perinatal Subarachnoid Hemorrhages
Parent terms: is a Intracranial Hemorrhages
Child terms with annotated genes: Traumatic Subarachnoid Hemorrhage (1)
Evidence codes: EXP inferred from experiment; IAGP association of genotype and phenotype; IDA direct assay; IEA electronic annotation; IEP expression pattern; ISO sequence orthology

Genes annotated directly (76):
- ABCC8 (ATP binding cassette subfamily C member 8): treatment, ISO PMID:24114458
- ADIPOQ (adiponectin, C1Q and collagen domain containing): IEP PMID:22230897
- ADORA1 (adenosine A1 receptor): EXP from CTD PMID:18950269
- AGER (advanced glycosylation end-product specific receptor): ISO PMID:24291745
- AIF1 (allograft inflammatory factor 1): EXP from CTD PMID:27157545
- APOE (apolipoprotein E): IEA from GAD PMID:15118671
- AQP4 (aquaporin 4): ISO PMID:33574749 | exacerbates, ISO PMID:33574749
- BECN1 (beclin 1): ISO PMID:22521819
- BNIP3 (BCL2 interacting protein 3): treatment, ISO PMID:23850688
- C3 (complement C3): treatment, ISO PMID:26518242
- CASP3 (caspase 3): EXP from CTD PMID:24602480
- CCL20 (C-C motif chemokine ligand 20): ISO PMID:17977275
- CXCL1 (C-X-C motif chemokine ligand 1): ISO PMID:20731855
- CYBB (cytochrome b-245 beta chain): ISO PMID:12142572; ISO PMID:16671452
- CYP3A4 (cytochrome P450 family 3 subfamily A member 4): IAGP PMID:18566305
- DDIT3 (DNA damage inducible transcript 3): treatment, ISO PMID:30226536
- EDN1 (endothelin 1): EXP from CTD PMID:8587695
- EDNRB (endothelin receptor type B): EXP from CTD PMID:8587695
- EPO (erythropoietin): treatment, IDA PMID:23907045
- ERBB4 (erb-b2 receptor tyrosine kinase 4): treatment, IEP PMID:28756200
- ERN1 (endoplasmic reticulum to nucleus signaling 1): treatment, ISO PMID:29169414; ISO PMID:30226536
- ESR1 (estrogen receptor 1): ISO PMID:23465388
- GLI1 (GLI family zinc finger 1): ISO PMID:23933201
- GPX3 (glutathione peroxidase 3): IEP PMID:32326289
- GSK3B (glycogen synthase kinase 3 beta): treatment, ISO PMID:27026509
- GSN (gelsolin): disease progression, ISO PMID:25744577 | severity, IEP PMID:23880145
- HCN1 (hyperpolarization activated cyclic nucleotide gated potassium channel 1): ISO PMID:22378889
- HIF1A (hypoxia inducible factor 1 subunit alpha): ISO PMID:15703702
- HMOX1 (heme oxygenase 1): IDA PMID:14657544; ISO PMID:16543643; ISO PMID:19686725
- HSPD1 (heat shock protein family D (Hsp60) member 1): ISO PMID:14753490
- HTR1B (5-hydroxytryptamine receptor 1B): ISO PMID:17542534
- ICAM1 (intercellular adhesion molecule 1): ISO PMID:20731855
- IL1B (interleukin 1 beta): EXP from CTD PMID:27157545
- IL1RN (interleukin 1 receptor antagonist): IDA PMID:22679224
- IL6 (interleukin 6): EXP from CTD PMID:27157545
- IRF9 (interferon regulatory factor 9): ameliorates, ISO PMID:29480757
- KCNJ10 (potassium inwardly rectifying channel subfamily J member 10): treatment, ISO PMID:22420318
- LCN2 (lipocalin 2): ameliorates, ISO PMID:26463936
- MAP3K5 (mitogen-activated protein kinase kinase kinase 5): treatment, ISO PMID:30226536
- MAP3K7 (mitogen-activated protein kinase kinase kinase 7): treatment, ISO PMID:29273596
- MMP13 (matrix metallopeptidase 13): ISO PMID:16961140
- MMP2 (matrix metallopeptidase 2): ISO PMID:22475348
- MMP9 (matrix metallopeptidase 9): EXP from CTD PMID:27157545; ISO PMID:17410600
- NFE2L2 (NFE2 like bZIP transcription factor 2): treatment, ISO PMID:22304528
- NGB (neuroglobin): ISO PMID:24281943
- NLK (nemo like kinase): disease progression, ISO PMID:23325309
- NOS2 (nitric oxide synthase 2): EXP from CTD PMID:17053178; ISO PMID:21915076
- NOS3 (nitric oxide synthase 3): ISO PMID:11273938
- NOTCH1 (notch receptor 1): IAGP from ClinVar PMID:25741868
- NQO1 (NAD(P)H quinone dehydrogenase 1): ISO PMID:21259333
- NRG1 (neuregulin 1): treatment, IEP PMID:28756200
- NTN1 (netrin 1): EXP from CTD PMID:29162556
- NTRK2 (neurotrophic receptor tyrosine kinase 2): ISO PMID:21193742
- PDCD10 (programmed cell death 10): ISO PMID:32302649
- PDGFRB (platelet derived growth factor receptor beta): ameliorates, ISO PMID:29480757
- PIK3CB (phosphatidylinositol-4,5-bisphosphate 3-kinase catalytic subunit beta): treatment, IEP PMID:28756200
- PKD1L1 (polycystin 1 like 1, transient receptor potential channel interacting): susceptibility, IAGP PMID:16741147
- PPARG (peroxisome proliferator activated receptor gamma): EXP from CTD PMID:29162556
- PRKN (parkin RBR E3 ubiquitin protein ligase): treatment, ISO PMID:28546552
- PTCH1 (patched 1): ISO PMID:23933201
- PTGS2 (prostaglandin-endoperoxide synthase 2): ISO PMID:21725746
- RELA (RELA proto-oncogene, NF-kB subunit): EXP from CTD PMID:27157545
- SHH (sonic hedgehog signaling molecule): ISO PMID:23933201
- SMO (smoothened, frizzled class receptor): treatment, ISO PMID:28149272
- SNRNP200 (small nuclear ribonucleoprotein U5 subunit 200): IAGP from ClinVar
- STAT3 (signal transducer and activator of transcription 3): ISO PMID:24517975
- TACR1 (tachykinin receptor 1): ISO PMID:17542534
- TJP1 (tight junction protein 1): ISO PMID:18854840
- TLR4 (toll like receptor 4): ISO PMID:19719951
- TMBIM6 (transmembrane BAX inhibitor motif containing 6): ISO PMID:30226536 | treatment, ISO PMID:30226536
- TNC (tenascin C): ISO PMID:19589197
- TNF (tumor necrosis factor): EXP from CTD PMID:27157545; ISO PMID:19719951
- TREM1 (triggering receptor expressed on myeloid cells 1): severity, IEP PMID:33727099 | treatment, ISO PMID:30910643
- TRPM4 (transient receptor potential cation channel subfamily M member 4): ISO PMID:24114458
- UNC5B (unc-5 netrin receptor B): EXP from CTD PMID:29162556
- YAP1 (Yes1 associated transcriptional regulator): treatment, IEP PMID:28756200

Shown not to apply (1):
- MMP1 (matrix metallopeptidase 1): no association, IAGP PMID:11546917
